Organism: Homo sapiens
Source: Enrichr library OMIM Expanded
Set type: genes associated with a disease
Resource: http://www.omim.org/downloads

Genes (83):
NFKB1, IQGAP1, TSHR, CDK1, NCOR2, ADCY2, PTPRU, JAK2, CAV1, LHCGR, PRKACA, ADRB2, KPNA2, ARHGEF4, CRHR1, PPARA, GNAS, VIPR1, AXIN2, CTBP1, SMAD1, ADCY1, IGF1R, CGA, PIK3R1,
HDAC2, CREBBP, HSP90AA1, AKAP13, AIP, TSHB, CCND1, MEN1, ADORA2A, THRA, CDX2, GTF2B, HNF4A, CSNK2A1, CAV3, HMGA2, CTNNB1, PTPN13, PTK2, NR2F1, CSNK2A2, PLAG1, OPRD1, RGS18, POU2F1,
PTPRK, FOS, DRD2, DRD1, CXCR2, STAT3, PPP2CA, ARNT, LMNA, CREB1, HNF1B, NHERF1, GNAQ, CEBPA, FUS, APC, ADCY5, AHR, EGFR, GIPC1, PTGIR, ZMPSTE24, BUB1, LMNB2, TFAP2A,
JAK1, LHB, GNAI2, HNF1A, PPARG, RELA, BSCL2, EP300

Gene set: lipodystrophy
